# phenylalanyl-tRNA aminoacylation

Organism: Candidozyma auris
Source: Gene Ontology annotations
Aspect: biological process
Evidence codes: IEA electronic annotation

The process of coupling phenylalanine to phenylalanyl-tRNA, catalyzed by phenylalanyl-tRNA synthetase. The phenylalanyl-tRNA synthetase is a class-II synthetase. However, unlike other class II enzymes, The activated amino acid is transferred to the 2'-OH group of a phenylalanine-accepting tRNA. The 2'-O-aminoacyl-tRNA will ultimately migrate to the 3' position via transesterification.

Genes annotated directly: acts upstream of or within, IEA (4):
B9J08_003330, CJI97_000994, CJI97_001430, CJI97_003405

Identifier: GO:0006432
Parent terms: is a tRNA aminoacylation for protein translation
